# eukaryotic 43S preinitiation complex

Organism: Mus musculus
Source: Gene Ontology annotations
Aspect: cellular component
Evidence codes: IBA biological aspect of ancestor; IEA electronic annotation; ISO sequence orthology; ISS sequence or structural similarity

A protein complex composed of the 40S ribosomal subunit plus eIF1, eIF1A, eIF3, eIF5, and eIF2-GTP-bound methionyl-initiator methionine tRNA.

Genes annotated directly (5):
- Eif1 (eukaryotic translation initiation factor 1): part of, IBA; IEA; ISO
- Eif3h (eukaryotic translation initiation factor 3, subunit H): part of, IBA; IEA
- Dhx29 (DExH-box helicase 29): part of, ISS; IEA; ISO
- Eif1ax (eukaryotic translation initiation factor 1A, X-linked): part of, ISO
- Eif1b (eukaryotic translation initiation factor 1B): part of, IBA

Genes annotated directly: part of, IEA (13):
- Eif3i (eukaryotic translation initiation factor 3, subunit I)
- Eif3a (eukaryotic translation initiation factor 3, subunit A)
- Eif3k (eukaryotic translation initiation factor 3, subunit K)
- Eif3g (eukaryotic translation initiation factor 3, subunit G)
- Eif3b (eukaryotic translation initiation factor 3, subunit B)
- Eif3d (eukaryotic translation initiation factor 3, subunit D)
- Eif3j2 (eukaryotic translation initiation factor 3, subunit J2)
- Eif3l (eukaryotic translation initiation factor 3, subunit L)
- Eif3e (eukaryotic translation initiation factor 3, subunit E)
- Eif3c (eukaryotic translation initiation factor 3, subunit C)
- Eif3m (eukaryotic translation initiation factor 3, subunit M)
- Eif3f (eukaryotic translation initiation factor 3, subunit F)
- Eif3j1 (eukaryotic translation initiation factor 3, subunit J1)

Identifier: GO:0016282
Synonyms: eukaryotic 43S pre-initiation complex
Parent terms: is a cytosolic translation preinitiation complex
